Phenotype: lethal (part 7 of 15)
Species: Drosophila melanogaster
Database: FlyBase phenotype annotations (phenotypic class, or the anatomical structure affected)
Description: A phenotype of a population that is the death of all animals in that population at some stage or stages prior to becoming a mature adult, where mature is defined as after adult stage A3 (FBdv:00006012).
Identifier: FBcv:0000351
Parent terms: is a increased mortality during development
Child terms with annotated genes: lethal - all die before end of P-stage (2703)
Aspect: phenotypic class
Further genes annotated only to more specific terms: 1184

Genes whose perturbation gives this phenotype, continued:
- l(3)82EFa: l(3)82EFa<l9> (recessive)
- l(1)5ACb: l(1)5ACb<8-139> (recessive, heat sensitive)
- l(2)SH1975: l(2)SH1975<SH1975> (recessive)
- M(2)56F: M(2)56F<3> (recessive) PMID:7907981; M(2)56F<7> (recessive); M(2)56F<2> (recessive); 4 more
- l(1)ESHS40: l(1)ESHS40<1> (recessive) PMID:3923338
- l(2)SH0895: l(2)SH0895<SH0895> (recessive)
- l(2)37De: l(2)37De<2> (recessive) PMID:826448; l(2)37De<4> (recessive) PMID:826448; l(2)37De<3> (recessive) PMID:826448; 17 more
- l(2)SH0185: l(2)SH0185<SH0185> (recessive)
- l(2)SH0977: l(2)SH0977<SH0977> (recessive)
- l(2)SH1386: l(2)SH1386<SH1386> (recessive)
- l(3)SH149: l(3)SH149<SH149> (recessive)
- Nnp-1: Nnp-1<k07832> (recessive); Nnp-1<k07826> (recessive); Nnp-1<k07826> (recessive) PMID:10471706; 1 more
- l(1)L9.8: l(1)L9.8<L9.8> (recessive) PMID:1379333
- l(1)ESHS41: l(1)ESHS41<1> (recessive) PMID:3923338
- Dna2: Dna2<19-165> (recessive); Dna2<A1> (recessive) PMID:2499512
- l(3)65AEa: l(3)65AEa<N85> (recessive)
- Pex2: Pex2<f01899> PMID:19933170
- mof: mof<2> PMID:28510597; mof<2> (male) PMID:22421046; mof<1> (male, recessive) PMID:9155031
- l(3)s1754: l(3)s1754<s1754> (recessive); l(3)s1754<s1754> (recessive) PMID:10471706; l(3)s1754<s1754>
- Taf1: Taf1<1> (recessive) PMID:17249042; Taf1<XS-2232> (recessive) PMID:8722784; Taf1<2> (recessive) PMID:17249042; 1 more
- l(2)SH0794: l(2)SH0794<SH0794> (recessive)
- pyd: pyd<C5> (recessive) PMID:8843398
- l(1)10Ba: l(1)10Ba<1>; l(1)10Ba<5> (recessive) PMID:2499512
- Acsl: Acsl<8> (recessive) PMID:19617635; Acsl<k05512> (recessive); Acsl<6> (recessive) PMID:11973305; 12 more
- l(2)SH0300: l(2)SH0300<SH0300> (recessive)
- l(3)02727a: l(3)02727a<02727a> (recessive) PMID:11901119
- Gsc: Gsc<05341> (recessive) PMID:10471706
- Mod(var)1657: Mod(var)1657<1657> (recessive) PMID:11901117
- l(1)14Bc: l(1)14Bc<PG76> (recessive) PMID:11744370
- l(?)13R: l(?)13R<13R> (recessive) PMID:3004963
- l(3)70Ab: l(3)70Ab<2>; l(3)70Ab<1>
- Sgf11: Sgf11<e01308> (pupal stage, recessive) PMID:18188155; Sgf11<e01308> (recessive, third instar larval stage) PMID:18188155
- amx: amx<1> (neurogenic phenotype) PMID:1913825; amx<1> (neurogenic phenotype) PMID:1811951
- l(3)ry15: l(3)ry15<1> (recessive) PMID:1849859
- sima: sima<j11B7> PMID:19966858; sima<KG07607> PMID:19966858; sima<KG07607> (conditional) PMID:34793268; 2 more
- l(2)SH1380: l(2)SH1380<SH1380> (recessive)
- a: a<EX3> (recessive) PMID:10790336; a<M60> (recessive)
- l(2)k10239: l(2)k10239<k10239> (recessive); l(2)k10239<k10239> (recessive) PMID:10471706
- l(2)SH2168: l(2)SH2168<SH2168> (recessive)
- Ube3a: Ube3a<EP3214> (recessive) PMID:18996915
- l(3)S026909: l(3)S026909<S026909> PMID:16143620
- l(2)SH0261: l(2)SH0261<SH0261> (recessive)
- l(3)S051311: l(3)S051311<S051311> (recessive)
- sax: sax<1rv1> (recessive) PMID:8044839; sax<P> (larval stage) PMID:8044837; sax<P> (maternal effect) PMID:8044837; 6 more
- l(2)J73: l(2)J73<1> (recessive) PMID:11668674
- Dys (Dystrophin): Dys<MI01893> PMID:25824290
- l(3)SH091: l(3)SH091<SH091> (recessive)
- l(3)82Fc: l(3)82Fc<4> (recessive); l(3)82Fc<2> (recessive); l(3)82Fc<3> (recessive); 1 more
- Rpp30: Rpp30<k01901> (recessive) PMID:26471728; Rpp30<k01901> (recessive) PMID:10471706; Rpp30<k01901> (recessive)
- l(2)SH0384: l(2)SH0384<SH0384> (recessive)
- Su(SuRaf1)12: Su(SuRaf1)12<12> (recessive) PMID:9927462
- l(3)09656: l(3)09656<09656> (recessive) PMID:10471706
- l(3)SH150: l(3)SH150<SH150> (recessive)
- l(3)86Fc: l(3)86Fc<5> PMID:3123888; l(3)86Fc<S063512b> (recessive) PMID:9409831; l(3)86Fc<S063512b> (recessive); 1 more
- Su(tor)3-293: Su(tor)3-293<1> (recessive) PMID:8384582
- Su(tor)2-408: Su(tor)2-408<1> (maternal effect, recessive) PMID:8384582
- l(2)k09927: l(2)k09927<k09927> (recessive)
- l(2)T76: l(2)T76<T76> (recessive) PMID:12324947
- csw: csw<Esev1A-eOP> (germline clone) PMID:8381718; csw<6> (pupal stage, recessive) PMID:8948575; csw<1> (pupal stage, recessive) PMID:8948575; 28 more
- dock: dock<W362> (recessive); dock<04723> (recessive) PMID:10471706; dock<04723> (embryonic stage, maternal effect, recessive) PMID:10068645; 6 more
- l(1)3An: l(1)3An<C3.47.16> (recessive) PMID:1996129
- E(br)187: E(br)187<Ebr187> (larval stage, recessive) PMID:14668390; E(br)187<Ebr187> (embryonic stage, recessive) PMID:14668390
- l(2)23Db: l(2)23Db<A18-1> (recessive)
- l(3)SzB90Cl: l(3)SzB90Cl<S056916> (recessive); l(3)SzB90Cl<S056916> (recessive) PMID:9409831
- l(1)10Cd: l(1)10Cd<1> (recessive)
- loj (logjam): loj<04026> (recessive) PMID:10471706
- unc-45: unc-45<03692> (recessive) PMID:10471706; unc-45<03692> (recessive)
- l(1)296-8: l(1)296-8<1> (recessive) PMID:17246887
- ida: ida<D14> (recessive); ida<B4> (recessive)
- Rpt5: Rpt5<04210b> (recessive); Rpt5<04210b> (recessive) PMID:10471706
- l(2)SH0749: l(2)SH0749<SH0749> (recessive)
- fs(1)M27: fs(1)M27<1> (rescuable maternal effect)
- l(1)G0453: l(1)G0453<G0453> (recessive); l(1)G0453<G0453> (pharate adult stage); l(1)G0453<G0453> (adult stage); 1 more
- l(3)93Ca: l(3)93Ca<1> (recessive) PMID:17246190; l(3)93Ca<3> (recessive) PMID:17246190; l(3)93Ca<2> (recessive) PMID:17246190
- l(1)2Dm: l(1)2Dm<B2.35.2> (recessive) PMID:1996129; l(1)2Dm<C3.50.71> (recessive) PMID:1996129
- l(2)SH0959: l(2)SH0959<SH0959> (recessive)
- l(3)S003704: l(3)S003704<S003704> (recessive)
- Marf: Marf<CR00323-TG4.0> PMID:29565247; Marf<KO.mCherry> PMID:29898954; Marf<C> (recessive) PMID:25313867; 1 more
- l(3)S020514a: l(3)S020514a<S020514a> (recessive)
- l(3)S026409a: l(3)S026409a<S026409a> (recessive)
- l(3)67Ac: l(3)67Ac<1> PMID:3136051
- ncm: ncm<2a2> (recessive); ncm<SH0931> (recessive) PMID:15998720; ncm<SH0931> (recessive); 1 more
- l(3)s2253: l(3)s2253<s2253> (recessive)
- l(2)k08807: l(2)k08807<k08807> (recessive) PMID:7789767
- E(gl)3B: E(gl)3B<SCG1> (recessive) PMID:8846898
- l(2)SH0398: l(2)SH0398<SH0398> (recessive)
- l(1)2Fb: l(1)2Fb<19> (recessive); l(1)2Fb<16> (recessive); l(1)2Fb<14> (recessive) PMID:813108; 36 more
- l(3)S101804: l(3)S101804<S101804> (recessive)
- rad50: rad50<EP1> (recessive) PMID:15296753
- RpS13 (Ribosomal protein S13): RpS13<k09614> (recessive) PMID:10471706; RpS13<k15708> (recessive); RpS13<k15708> (recessive) PMID:10471706; 2 more
- rip: rip<GG63> (recessive) PMID:7828848; rip<J88> (recessive) PMID:7828848; rip<BB64> (recessive) PMID:7828848; 4 more
- spn-A: spn-A<1> (maternal effect)
- Cpsf160: Cpsf160<I> (recessive) PMID:9604891; Cpsf160<II> (recessive) PMID:9604891; Cpsf160<VI> (recessive) PMID:9604891; 3 more
- l(2)SH1452: l(2)SH1452<SH1452> (recessive)
- l(3)S041506: l(3)S041506<S041506> (recessive) PMID:9409831
- l(2)SH0901: l(2)SH0901<SH0901> (recessive)
- EY2-6: EY2-6<AQR618> (recessive) PMID:10655223; EY2-6<AC403> (recessive) PMID:10655223
- acj6: acj6<PG63> (recessive) PMID:11744370; acj6<MI07818-TG4.0> PMID:29565247
- Atf3: Atf3<76> PMID:22851689
- Klp61F: Klp61F<07012> (recessive) PMID:9067597; Klp61F<H10> (recessive) PMID:16749923; Klp61F<urc-4> (recessive) PMID:9067597; 14 more
- l(2)SH0357: l(2)SH0357<SH0357> (recessive)
- CG1703: CG1703<PL16> (recessive) PMID:11744370
- M6: M6<BG00390> (recessive) PMID:21603606; M6<MB02608> (recessive) PMID:21603606
- l(2)SH1806: l(2)SH1806<SH1806> (recessive)
- l(2)7-1: l(2)7-1<7-1> (recessive) PMID:7707973
- toc: toc<P> (maternal effect); toc<A1-1> (recessive); toc<PR25> (recessive) PMID:9362455; 8 more
- l(1)10Fi: l(1)10Fi<1> (recessive) PMID:2499512
- dsx: dsx<hs.PM> (heat sensitive) PMID:8416836
- Shc: Shc<111-40> (embryonic stage, germline clone, maternal effect, recessive); Shc<BG> (embryonic stage, maternal effect, recessive) PMID:10882065; Shc<111-40> (embryonic stage, maternal effect, recessive) PMID:10882065
- l(3)S078514: l(3)S078514<S078514> (recessive)
- l(3)65ACd: l(3)65ACd<Q63> (recessive) PMID:7828848; l(3)65ACd<Q33> (recessive) PMID:7828848; l(3)65ACd<J42> (recessive) PMID:7828848
- l(4)CB-6471-3: l(4)CB-6471-3<CB-6471-3> (recessive) PMID:15238529
- l(1)G0343: l(1)G0343<G0343> (recessive); l(1)G0343<G0343> (pupal stage); l(1)G0343<G0343> (larval stage); 2 more
- l(2)SH0218: l(2)SH0218<SH0218> (recessive)
- l(1)adl14 (lethal (1) adl14): l(1)adl14<1> (heat sensitive) PMID:17246331
- 2L0948: 2L0948<2L0948> (recessive) PMID:17603108
- vlc (vulcan): vlc<07022> (recessive); vlc<07022> (recessive) PMID:10471706; vlc<07022> (recessive) PMID:11102372; 3 more
- l(3)S101310: l(3)S101310<S101310> (recessive)
- l(3)S016603b: l(3)S016603b<S016603b> (recessive) PMID:9409831
- l(2)SH1635: l(2)SH1635<SH1635> (recessive)
- Sap130: Sap130<06924> (recessive) PMID:10471706
- l(1)7Dp: l(1)7Dp<PL81> (recessive) PMID:11744370
- Margin: Margin<1> (recessive)
- l(2)M10: l(2)M10<unspecified> (recessive)
- l(1)15: l(1)15<15> (recessive)
- sbr: sbr<mgln> (recessive) PMID:11779805; sbr<10> (heat sensitive) PMID:2111792; sbr<ts148> (heat sensitive) PMID:11780634; 19 more
- l(3)S102315: l(3)S102315<S102315> (recessive)
- l(2)k03901 (lethal (2) k03901): l(2)k03901<k03901> (recessive) PMID:9491068
- l(2)k09238: l(2)k09238<k09238> (recessive); l(2)k09238<k09238> (recessive) PMID:10471706
- l(2)SH2227: l(2)SH2227<SH2227> (recessive)
- abo (abnormal oocyte): ao<2rev> (recessive) PMID:7498741; ao<1> (rescuable maternal effect) PMID:7498741; ao<2> (maternal effect, recessive) PMID:7498741
- Dbct (Dihydrolipoamide branched chain transacylase E2): Dbct<PG138> (recessive) PMID:11744370; Dbct<Δ> PMID:32680850
- l(2)N7-6: l(2)N7-6<M314> (recessive) PMID:11668674; l(2)N7-6<N88> (recessive) PMID:11668674; l(2)N7-6<L382> (recessive) PMID:11668674; 11 more
- l(2)SH0474: l(2)SH0474<SH0474> (recessive)
- l(2)57Eb (lethal (2) 57Eb): l(2)57Eb<2> (recessive) PMID:2924351; l(2)57Eb<1> (recessive) PMID:2924351
- E(br)160: E(br)160<Ebr160> (larval stage, recessive) PMID:14668390; E(br)160<Ebr160> (embryonic stage, recessive) PMID:14668390
- l(3)S007934: l(3)S007934<S117505> (recessive) PMID:9409831; l(3)S007934<S117505> (recessive); l(3)S007934<S007934> (recessive); 2 more
- rig (rigor mortis): rig<05056> PMID:14645129; rig<k07839> (recessive); rig<k07917> (recessive) PMID:26098872; 6 more
- l(2)22Ak: l(2)22Ak<M101> (recessive)
- l(3)S131909b: l(3)S131909b<S131909b> (recessive) PMID:9409831
- Mod(Prat:bw)2-3: Mod(Prat:bw)2-3<2-3> (recessive) PMID:12930749
- ari-2 (ariadne 2): ari-2<07768> (recessive) PMID:10471706; ari-2<07768> (recessive) PMID:8798144
- Tsp66E: Tsp66E<1> (maternal effect) PMID:23068610; Tsp66E<2> (maternal effect) PMID:23068610
- l(3)SzB90Ce: l(3)SzB90Ce<S006517> (recessive) PMID:9409831; l(3)SzB90Ce<S006517> (recessive)
- Opl: Opl<SC1> (recessive) PMID:8846898
- l(2)SH0324: l(2)SH0324<SH0324> (recessive)
- l(3)AP1: l(3)AP1<AP1> (recessive) PMID:12324945
- Not3: Not3<KG10496> PMID:20371351; Not3<NC136> (recessive); Not3<KG10496> (recessive)
- 2L4333: 2L4333<2L4333> (recessive) PMID:17603107
- maz: maz<3> (recessive); maz<2> (recessive); maz<6> (recessive); 3 more
- l(1)1Eb: l(1)1Eb<5> (recessive) PMID:6408464
- l(1)G0287: l(1)G0287<G0287> (recessive)
- Taf6: Taf6<1> (recessive); Taf6<B11> (recessive) PMID:16749923; Taf6<XS-922> (recessive) PMID:8722784; 2 more
- l(2)SH1560: l(2)SH1560<SH1560> (recessive)
- l(3)S070103: l(3)S070103<S070103> (recessive) PMID:9409831; l(3)S070103<S070103> (recessive)
- l(3)SH034: l(3)SH034<SH034> (recessive)
- l(3)j1B9: l(3)j1B9<j1B9> (recessive); l(3)j1B9<j1B9> (recessive) PMID:10471706
- l(3)72Dr: l(3)72Dr<1> (recessive)
- l(2)SH0742: l(2)SH0742<SH0742> (recessive)
- l(3)Ax18: l(3)Ax18<Ax18> (recessive) PMID:9622575
- CtsK1: CtsK1<s3635> (recessive) PMID:10471706; CtsK1<s3635> (recessive); CtsK1<s3635>
- l(3)ry125a: l(3)ry125a<1> (recessive) PMID:1849859
- l(1)G0116: l(1)G0116<G0116> (recessive)
- l(2)SH0232: l(2)SH0232<SH0232> (recessive)
- l(2)W9: l(2)W9<unspecified> (recessive) PMID:10498683
- l(3)03675: l(3)03675<03750> (recessive) PMID:10471706; l(3)03675<03750> (recessive); l(3)03675<03675> (recessive); 1 more
- l(1)HM452 (lethal (1) HM452): l(1)HM452<HM452> (recessive) PMID:6408464
- l(2)SH1263: l(2)SH1263<SH1263> (recessive)
- wb (wing blister): wb<CH41> (recessive) PMID:408228; wb<H155> (recessive); wb<CH38> (recessive) PMID:408228; 27 more
- l(3)ry50: l(3)ry50<1> (recessive) PMID:1849859
- l(3)S034305: l(3)S034305<S034305> (recessive)
- l(3)S071802b: l(3)S071802b<S071802b> (recessive) PMID:9409831
- E(gl)2A: E(gl)2A<SC1> (recessive) PMID:8846898
- wan: wan<K835> (recessive) PMID:8060613; wan<J368> (recessive) PMID:8060613
- nub: nub<R5> PMID:18571155
- l(2)SH2041: l(2)SH2041<SH2041> (recessive)
- Pla: Pla<1> (recessive) PMID:1903758
- l(3)S008840: l(3)S008840<S008840> (recessive); l(3)S008840<S008840> (recessive) PMID:9409831
- l(3)S003606: l(3)S003606<S003606> (recessive)
- sgg (shaggy): sgg<M11> (maternal effect) PMID:2570722; sgg<G0263> (recessive); sgg<G0183> (recessive); 53 more
- l(3)j4D1: l(3)j4D1<j4D1> (recessive) PMID:10471706; l(3)j4D1<j4D1> (recessive); l(3)j4D1<j5D1> (recessive); 1 more
- Shmt: Shmt<X238> PMID:28515048
- eRF1: eRF1<05637> (recessive) PMID:10471706; eRF1<C1> (recessive) PMID:10581285; eRF1<2604> (recessive) PMID:15744048; 23 more
- cold: cold<f05607> PMID:20570942
- l(1)7Bd: l(1)7Bd<3> (recessive) PMID:2499512
- Su(z)2: Su(z)2<D.c13> (recessive) PMID:7635282; Su(z)2<Arp2> (recessive) PMID:1968409; Su(z)2<GS10954> PMID:25714570; 20 more
- l(3)77ABd (lethal (3) 77ABd): l(3)77ABd<Y8> (recessive) PMID:10581285; l(3)77ABd<J2> (recessive) PMID:10581285; l(3)77ABd<W5> (recessive) PMID:10581285; 3 more
- GTD74-295-1: GTD74-295-1<GTD74-295-1> (recessive) PMID:11156992
- Gs1: Gs1<1> PMID:2907404; Gs1<4> PMID:2907404; Gs1<2> PMID:2907404; 2 more
- RpL31: RpL31<SH0497> (recessive)
- l(1)291-3: l(1)291-3<1> (recessive) PMID:17246887
- l(3)rF149: l(3)rF149<rF149> (recessive) PMID:10471706; l(3)rF149<rF149> (recessive) PMID:8798144
- l(2)k11002: l(2)k11002<k11002> (recessive) PMID:9491068
- l(2)SH0271: l(2)SH0271<SH0271> (recessive)
- l(3)ry87: l(3)ry87<1> (recessive) PMID:1849859
- mali: mali<MN> (recessive) PMID:9283598
- mace: mace<1> (recessive) PMID:16415365
- pnr: pnr<MD237> (recessive) PMID:18689881; pnr<VX1> (recessive) PMID:8807299; pnr<MD237> (recessive) PMID:22021382; 5 more
- EMC3: EMC3<G10> PMID:31263175; EMC3<G7> PMID:31263175
- l(3)S148214: l(3)S148214<S148214> (recessive) PMID:9409831; l(3)S148214<S148214> (larval stage, recessive); l(3)S148214<S148214> (pupal stage, recessive)
- l(2)k06502: l(2)k06502<k06502> (recessive) PMID:10471706; l(2)k06502<k06502> (recessive); l(2)k06502<02839> (recessive); 1 more
- l(2)SH0573: l(2)SH0573<SH0573> (recessive)
- l(1)47: l(1)47<MR> (recessive) PMID:6815525
- l(3)10 (lethal (3) 10): l(3)10<10> (recessive)
- yps: yps<CA06791> PMID:17194782
- EMC4: EMC4<1> PMID:31263175
- apb: apb<1> (recessive)
- Cbl: Cbl<1> PMID:10918586; Cbl<F165> (recessive) PMID:16054027; Cbl<F165> (pupal stage, recessive) PMID:16844358; 1 more
- bru3 (bruno 3): bru3<05871> (recessive) PMID:10471706; bru3<05871> (recessive)
- aop: aop<pok-x8> (recessive) PMID:8575295; aop<O199> PMID:23444354; aop<CB02762> PMID:17194782; 8 more
- 2L1687: 2L1687<2L1687> (recessive) PMID:17603107
- l(2)25Eg: l(2)25Eg<4> (recessive) PMID:6414883; l(2)25Eg<3> (recessive) PMID:6414883; l(2)25Eg<1> (recessive) PMID:6414883; 1 more
- ds: ds<52k>; ds<01855> (recessive) PMID:10471706; ds<05142> (recessive); 3 more
- l(2)k16529: l(2)k16529<k16529> (recessive)
- spdo: spdo<C55> (recessive) PMID:8060613; spdo<S097002b> (recessive) PMID:9409831; spdo<K433> (recessive) PMID:8060613
- l(2)23CDa: l(2)23CDa<A4-3> (recessive); l(2)23CDa<A1-6> (recessive); l(2)23CDa<A14-6> (recessive)
- l(3)72-73a: l(3)72-73a<L2>
- CG10444: CG10444<CB05265> PMID:17194782; CG10444<JR122> PMID:38012394; CG10444<JR124> PMID:38012394; 5 more
- l(3)4106: l(3)4106<L4C> (recessive)
- l(2)SH1514: l(2)SH1514<SH1514> (recessive)
- l(2)SH0079: l(2)SH0079<SH0079> (recessive)
- l(2)21Bd: l(2)21Bd<3> (recessive) PMID:2907404; l(2)21Bd<4> (recessive) PMID:2907404; l(2)21Bd<2> (recessive) PMID:2907404; 1 more
- l(2)SH0791: l(2)SH0791<SH0791> (recessive)
- M(3)76A: M(3)76A<1> (recessive)
- l(2)SH1305: l(2)SH1305<SH1305> (recessive)
- intro: intro<16-2-9> (recessive); intro<17-410> (recessive); intro<12> (recessive); 4 more
- l(3)71DEc: l(3)71DEc<E86> (recessive)
- l(2)SH2109: l(2)SH2109<SH2109> (recessive)
- Cdc37: Cdc37<e4D> (recessive) PMID:9242486; Cdc37<e1E> (recessive) PMID:1934068; Cdc37<e6B> (recessive) PMID:9242486; 4 more
- Tgs1: Tgs1<CB02140> PMID:17194782; Tgs1<S096713> (recessive) PMID:19181850
- l(3)S112803: l(3)S112803<S112803> (recessive) PMID:9409831
- Re: Re<1> (recessive)
- eIF2beta: eIF2β<CC06208> PMID:17194782
- l(2)SH1357: l(2)SH1357<SH1357> (recessive)
- EK2-5: EK2-5<unspecified> (recessive) PMID:11063697
- pt: pt<4> (rescuable maternal effect); pt<4> (rescuable maternal effect) PMID:3135131; pt<2>
- CG1494: CG1494<PG25> (recessive) PMID:11744370
- l(1)13Fa: l(1)13Fa<EM23> (recessive) PMID:8943042; l(1)13Fa<EM23> (recessive); l(1)13Fa<EM6> (recessive) PMID:8943042; 1 more
- Gp150: Gp150<52A> (recessive) PMID:12324943; Gp150<52A> (recessive) PMID:9144202
- orb: orb<mel> (maternal effect) PMID:7926753
- l(3)CHg: l(3)CHg<1> (recessive)
- Hakai: Hakai<1> (embryonic stage, germline clone) PMID:19682089; Hakai<1> (larval stage, recessive) PMID:19682089
- l(3)S082106: l(3)S082106<S082106> (recessive) PMID:9409831; l(3)S082106<S082106> (recessive)
- cpb: cpb<bnd3> (recessive) PMID:16143599; cpb<M143> (recessive); cpb<bnd2> (recessive) PMID:16143599; 1 more
- l(2)SH1177: l(2)SH1177<SH1177> (recessive)
- Eip93F: Eip93F<MI05200> PMID:25824290; Eip93F<psg11> PMID:24374353; Eip93F<ry93> (recessive) PMID:1849859
- l(3)96Fc: l(3)96Fc<1> (recessive) PMID:1427039
- l(3)S095204b: l(3)S095204b<S095204b> (recessive) PMID:9409831
- l(3)S012606: l(3)S012606<S012606> (recessive)
- l(1)291-9: l(1)291-9<1> (recessive) PMID:17246887
- l(1)K8: l(1)K8<1> (recessive)
- l(1)9: l(1)9<MR> (recessive) PMID:6815525
- l(3)S139908: l(3)S139908<S139908> PMID:16143620
- l(2)05287 (lethal (2) 05287): l(2)05287<Δ3> PMID:15260956; l(2)05287<k16804b> (recessive) PMID:10471706; l(2)05287<05287> (recessive) PMID:10471706; 1 more
- l(3)neo53a: l(3)neo53a<1> (recessive) PMID:2830671
- Bar: Bar<263-38> (recessive) PMID:17247079; Bar<263-24> (recessive) PMID:17247079; Bar<263-34> (recessive) PMID:17247079; 3 more
- l(1)2Dj: l(1)2Dj<800D22> (recessive) PMID:1996129; l(1)2Dj<B3.52.19> (recessive) PMID:1996129; l(1)2Dj<800F24> (recessive) PMID:1996129
- CkIalpha: CkIα<8B12> (larval stage) PMID:22095083; CkIα<8B12> (embryonic stage) PMID:22095083
- l(2)SH2161: l(2)SH2161<SH2161> (recessive)
- l(1)B10.2: l(1)B10.2<B10.2> (recessive) PMID:1379333; l(1)B10.2<E4.1> (recessive) PMID:1379333
- l(2)rQ029: l(2)rQ029<rQ029> (recessive)
- Pri: Pri<rv10> PMID:3145200; Pri<rv6> PMID:3145200
- comt: comt<133> (recessive) PMID:11593041; comt<3-13-3> (germline clone, pharate adult stage, recessive) PMID:11333235; comt<LED> (recessive) PMID:11593041; 7 more
- l(1)291-5: l(1)291-5<1> (recessive) PMID:17246887
- l(2)SH0417: l(2)SH0417<SH0417> (recessive)
- l(2)SH2057: l(2)SH2057<SH2057> (recessive)
- l(1)2Dk: l(1)2Dk<1200B2> (recessive) PMID:1996129
- mit(1)9 (mitotic 9): mit(1)9<1> (heat sensitive) PMID:3928429
- l(1)14BCa: l(1)14BCa<14-12> (recessive)
- l(2)60A-H: l(2)60A-H<Ac-2> (recessive); l(2)60A-H<Ad-2> (recessive)
- l(1)ESHS10: l(1)ESHS10<1> (recessive) PMID:3923338
- l(3)S125015b: l(3)S125015b<S125015b> (recessive)
- lark: lark<R3> (recessive) PMID:8307324; lark<R6> (recessive) PMID:8307324; lark<R2> (recessive) PMID:8307324; 5 more
- l(3)S100806: l(3)S100806<S100806> (recessive) PMID:9409831
- l(2)SH2141: l(2)SH2141<SH2141> (recessive)
- 2L2816: 2L2816<2L2816> (recessive) PMID:17603107
- aly: aly<3> (recessive) PMID:8620860
- Tis11: Tis11<G0124> (recessive)
- UC119: UC119<UC119> (recessive) PMID:9832527
- camo: camo<1> (recessive) PMID:16415365
- l(3)07217: l(3)07217<08223> (recessive); l(3)07217<07217> (recessive) PMID:10471706; l(3)07217<02067> (recessive) PMID:10471706; 1 more
- l(2)k11537: l(2)k11537<k11537> (recessive)
- l(3)S007302: l(3)S007302<S007302> (recessive); l(3)S007302<S007302> (recessive) PMID:9409831
- l(1)J30.4: l(1)J30.4<J30.4> (recessive) PMID:1379333
- l(1)304-71 (lethal (1) 304-71): l(1)304-71<1> (recessive) PMID:17246887
- l(2)k09217 (lethal (2) k09217): l(2)k09217<k09217> (recessive)
- l(2)SH1335: l(2)SH1335<SH1335> (recessive)
- CE2-2: CE2-2<unspecified> (recessive) PMID:12019233
- l(1)54B1: l(1)54B1<MR> (recessive) PMID:6815525
- qsm: qsm<1-17> (recessive) PMID:11861563; qsm<NP2664> (recessive) PMID:21530261; qsm<05510> (recessive) PMID:10471706
- l(2)k04301b: l(2)k04301b<k04301b> (recessive) PMID:10471706
- scb: scb<MI03836-GFSTF.2> PMID:26102525; scb<fs14> (heat sensitive) PMID:2249762; scb<k17029a> (recessive) PMID:10471706; 2 more
- l(3)95EFa: l(3)95EFa<2707> (recessive); l(3)95EFa<1103> (recessive)
- sea: sea<Δ24> PMID:19654186
- l(2)45Aq: l(2)45Aq<1> (recessive) PMID:11973305
- mib2: mib2<2> (recessive) PMID:8176361; mib2<1> (recessive) PMID:8176361; mib2<3> (recessive) PMID:8176361
- l(2)k16616 (lethal (2) k16616): l(2)k16616<k16616> (recessive) PMID:9491068
- rpr: rpr<hs.PW> PMID:10655220; rpr<hs.ORF> (dominant, heat sensitive) PMID:8628996; rpr<hs.PW> (dominant, heat sensitive) PMID:8628996
- l(1)HA6: l(1)HA6<1> PMID:8510653
- Walker (Walker): Walker<1> (recessive)
- l(3)EX-G13: l(3)EX-G13<6> (recessive) PMID:8097886; l(3)EX-G13<2> (recessive) PMID:8097886; l(3)EX-G13<5> (recessive) PMID:8097886; 10 more
- gammaCOP: γCOP<S057302> (recessive); γCOP<S057302> (recessive) PMID:9409831; γCOP<d06498> (recessive) PMID:22553212
- l(3)93DFd: l(3)93DFd<E10> (recessive) PMID:8603594; l(3)93DFd<E24> (recessive) PMID:8603594
- EMC8-9: EMC8-9<1> PMID:31263175
- l(2)AR-44: l(2)AR-44<AR-44>
- l(3)CG4: l(3)CG4<13> (recessive) PMID:12137948
- l(3)L0189: l(3)L0189<L0189> (recessive)
- Vha100-1: Vha100-1<1> (recessive) PMID:29742016; Vha100-1<2> (recessive) PMID:29742016; Vha100-1<1> PMID:32754202
- rack: rack<k15001> (recessive) PMID:7789767; rack<k15001> (recessive) PMID:10471706
- l(3)06906: l(3)06906<06906> (recessive) PMID:10471706; l(3)06906<06906> (recessive)
- l(1)G0137: l(1)G0137<G0137> (prepupal stage); l(1)G0137<G0137> (pupal stage); l(1)G0137<G0137> (larval stage); 1 more
- l(2)SH0627: l(2)SH0627<SH0627> (recessive)
- l(1)TK134: l(1)TK134<1> (recessive) PMID:1516819
- tef: tef<k15914> (recessive); tef<k15914> (recessive) PMID:10471706; tef<k15915> (recessive)
- abd-A: abd-A<MX2> (homeotic, recessive) PMID:2575516; abd-A<C1> (homeotic, recessive) PMID:16453832; abd-A<D24> (homeotic, recessive) PMID:2575516; 20 more
- 2L2718: 2L2718<2L2718> (recessive) PMID:17603108
- E(smoDN)G: E(smoDN)G<2291> (recessive) PMID:15744048; E(smoDN)G<2050> (recessive) PMID:15744048; E(smoDN)G<1440> (recessive) PMID:15744048
- Dap160: Dap160<CB04282> PMID:17194782; Dap160<unspecified> PMID:17138868; Dap160<SK7> PMID:29051389; 1 more
- l(?)H81: l(?)H81<H81> (recessive) PMID:8798144
- tsr: tsr<110M> PMID:16887822; tsr<100A> PMID:16887822; tsr<99E> PMID:16887822; 17 more
- l(3)S014308: l(3)S014308<S014308> (recessive)
- l(3)S130313a: l(3)S130313a<S130313a> (recessive) PMID:9409831
- mit(1)7 (mitotic 7): mit(1)7<1> (heat sensitive) PMID:3928429
- srn: srn<88> (recessive) PMID:9283598
- l(3)SH070: l(3)SH070<SH070> (recessive)
- mamo: mamo<SVA53> (germline clone, late embryonic stage) PMID:17600690; mamo<SVA53> (third instar larval stage) PMID:17600690
- Uev1A: Uev1A<CA07496> PMID:17194782
- Tao: Tao<eta> (recessive) PMID:23266957
- l(2)39DEd: l(2)39DEd<H173> PMID:17249097
- l(2)SH1918: l(2)SH1918<SH1918> (recessive)
- l(1)air5: l(1)air5<1> (recessive) PMID:1907895; l(1)air5<1> (recessive) PMID:8394175
- l(3)89Cg: l(3)89Cg<M191> (recessive)
- mip120: mip120<L4569> (recessive); mip120<L4569> (recessive) PMID:10471706
- l(2)SH0734: l(2)SH0734<SH0734> (recessive)
- 194-26: 194-26<194-26> (recessive) PMID:12930750
- l(3)j2C5: l(3)j2C5<j2C5> (recessive)
- l(1)G0332: l(1)G0332<G0332> (recessive); l(1)G0332<G0332> (pupal stage); l(1)G0332<G0332> (pharate adult stage)
- l(2)SH2003: l(2)SH2003<SH2003> (recessive)
- l(3)00864: l(3)00864<00864> (recessive) PMID:10471706; l(3)00864<rG084> (recessive) PMID:10471706; l(3)00864<00864> (recessive); 1 more
- l(2)SH0427: l(2)SH0427<SH0427> (recessive)
- l(3)99DEf: l(3)99DEf<5-1> (recessive)
- Uhg4: Uhg4<705-ΔB> PMID:36451091
- Paics: Paics<3> (recessive) PMID:10757766; Paics<4> (recessive) PMID:10757766
- oro (oroshigane): oro<1> (recessive) PMID:9093856; oro<2> (recessive) PMID:9093856
- l(1)9Fj: l(1)9Fj<G19> (recessive) PMID:17246184; l(1)9Fj<G19> (recessive) PMID:3080355; l(1)9Fj<H21> (recessive) PMID:17246184; 1 more
- Sec5: Sec5<ts1> (recessive) PMID:20630948
- l(1)M52.3 (lethal (1) M52.3): l(1)M52.3<M52.3> (recessive) PMID:1379333
- l(1)2Bh: l(1)2Bh<1> (recessive) PMID:6408464
- tutl: tutl<4> (recessive) PMID:11312296; tutl<01085> (recessive) PMID:10471706; tutl<k14703> (recessive); 6 more
- l(2)46De (lethal (2) 46De): l(2)46De<382> PMID:8056304
- l(2)SH0824: l(2)SH0824<SH0824> (recessive)
- l(2)k14810: l(2)k14810<k14810> (recessive) PMID:9491068; l(2)k14810<k14822> (recessive)
- Mrtf: Mrtf<ko> PMID:24012317; Mrtf<T2A.A> PMID:37013900
- l(3)84Fe: l(3)84Fe<1> PMID:1901816
- ER2-1: ER2-1<E-33> (recessive) PMID:8722784
- l(3)neo3: l(3)neo3<1> (recessive) PMID:2830671
- colt: colt<R38> (recessive) PMID:9409834; colt<R33> (recessive) PMID:9409834; colt<R27> (recessive) PMID:9409834; 2 more
- l(3)93Dm: l(3)93Dm<E26> (recessive) PMID:8603594
- smo: smo<2> (recessive, cold sensitive) PMID:8706127; smo<1> (recessive, cold sensitive) PMID:8706127; smo<3> (recessive, cold sensitive) PMID:8706127; 3 more
- RhoGEF2: RhoGEF2<04291> (recessive) PMID:10471706; RhoGEF2<04291> (recessive) PMID:10880486; RhoGEF2<11-3> (recessive) PMID:14668391; 4 more
- l(1)12Ba: l(1)12Ba<8-16> (recessive); l(1)12Ba<8-122> (recessive); l(1)12Ba<17-205> (recessive); 4 more
- npr3: npr3<1> (recessive) PMID:2499512
- Arl1: Arl1<2> PMID:24610947; Arl1<unspecified> (recessive) PMID:8601490; Arl1<1> (recessive) PMID:1901655; 2 more
- E(smoDN)B-right: E(smoDN)B-right<942> (recessive) PMID:15744048; E(smoDN)B-right<421> (recessive) PMID:15744048
- cnn: cnn<Scim> (maternal effect) PMID:17671162; cnn<25cn1> (maternal effect) PMID:17671162
- l(2)SH0471: l(2)SH0471<SH0471> (recessive)
- l(3)93Dl: l(3)93Dl<E23> (recessive) PMID:8603594
- ren: ren<1> (recessive); ren<2> (recessive)
- l(1)L2: l(1)L2<1> (recessive)
- l(2)SH1683: l(2)SH1683<SH1683> (recessive)
- l(3)66EFc: l(3)66EFc<L3> (recessive)
- l(3)02693: l(3)02693<02693> (recessive) PMID:8798144
- rho: rho<L68> (recessive) PMID:8060613; rho<8> PMID:28305413; rho<11> PMID:28305413; 3 more
- sra: sra<62> PMID:16222229; sra<08705> (recessive); sra<00934> (recessive); 6 more
- l(2)BV238: l(2)BV238<unspecified> (recessive)
- E(sda)G: E(sda)G<G> (recessive) PMID:12454073
- l(1)37: l(1)37<ts37> (recessive, heat sensitive)
- l(3)69ABa: l(3)69ABa<esg-5> (recessive) PMID:8005412
- l(2)12A9: l(2)12A9<12A9> (recessive) PMID:10101121
- bin3: bin3<SH1014> (recessive)
- l(2)W11: l(2)W11<unspecified> (recessive) PMID:10498683
- l(2)SH0732: l(2)SH0732<SH0732> (recessive)
- l(3)L3659: l(3)L3659<L3659> (recessive) PMID:10471706; l(3)L3659<L3659> (recessive)
- sxc: sxc<6> (recessive); sxc<02637> (recessive); sxc<02637> (recessive) PMID:10471706; 3 more
- PdL43C1: PdL43C1<PdL43C1> (recessive) PMID:11454765
- Vmat: Vmat<Δ14> (recessive) PMID:19033154; Vmat<SH0459> (recessive); Vmat<SH0459> (recessive) PMID:19033154
- l(2)SH0911: l(2)SH0911<SH0911> (recessive)
- sas: sas<14> (recessive) PMID:3095179; sas<15> (recessive) PMID:17249041; sas<15> (recessive) PMID:3095179; 8 more
- l(2)SH2339: l(2)SH2339<SH2339> (recessive)
- Gale: Gale<f00624> (recessive) PMID:20519568; Gale<Δy> (recessive) PMID:20519568
- l(3)90Ea (lethal (3) 90Ea): l(3)90Ea<GMroX1> (recessive) PMID:10481915
- cub: cub<1> (recessive) PMID:8176361; cub<2> (recessive) PMID:8176361
- Usp10: Usp10<CA06614> PMID:17194782; Usp10<T190-151>
- l(3)95Ca: l(3)95Ca<S5> (recessive)
- l(1)ESHS50: l(1)ESHS50<3> (recessive) PMID:3923338; l(1)ESHS50<4> (recessive) PMID:3923338; l(1)ESHS50<2> (recessive) PMID:3923338; 1 more
- Adv: Adv<1> (recessive)
- l(2)37Di: l(2)37Di<1> (recessive) PMID:826448
- l(1)PB7: l(1)PB7<1> (recessive) PMID:2499512
- Pdha: Pdha1<G0334> (recessive)
- alphaSnap: αSnap<Y7> (recessive) PMID:10581285; αSnap<P2> (recessive) PMID:10581285; αSnap<I1> (recessive) PMID:10581285; 4 more
- l(3)S074205: l(3)S074205<S077011b> (recessive); l(3)S074205<S077011b> (recessive) PMID:9409831; l(3)S074205<S074205> (recessive) PMID:9409831; 1 more
- l(2)SH0866: l(2)SH0866<SH0866> (recessive)
- fs(1)M26: fs(1)M26<2> (maternal effect); fs(1)M26<1> (maternal effect)
- l(3)64Bh: l(3)64Bh<8-7> (recessive) PMID:8208247
- l(3)04696: l(3)04696<04696> (recessive); l(3)04696<04696> (recessive) PMID:10471706; l(3)04696<04712> (recessive) PMID:9584098; 1 more
- msps: msps<P> (recessive) PMID:10477755
- l(3)77CDh: l(3)77CDh<V3> (recessive) PMID:10581285; l(3)77CDh<Y4> (recessive) PMID:10581285; l(3)77CDh<K1> (recessive) PMID:10581285
- Bpt: Bpt<R1> (recessive) PMID:1577196
- l(2)R99: l(2)R99<R99> (recessive) PMID:10581287
- stj: stj<DD173> (recessive) PMID:18171920; stj<DD174> (recessive) PMID:18171920; stj<DD196> (recessive) PMID:18171920; 3 more
- E(lt[v])319: E(lt<v>)319<319> (recessive) PMID:9796098
- Tango1: Tango1<2L3443> (recessive) PMID:17603107
- CycA: CycA<L90> (recessive) PMID:8060613; CycA<H170> (recessive) PMID:8060613; CycA<S132916> (recessive); 27 more
- sim: sim<6> (recessive) PMID:2242162; sim<S071608b> (recessive) PMID:9409831; sim<S095308b> (recessive) PMID:9409831; 19 more
- l(1)L35.1: l(1)L35.1<L35.1> (recessive) PMID:1379333
- l(3)S100604: l(3)S100604<S100604> (recessive) PMID:9409831; l(3)S100604<S100604> (recessive)
- 2L2436: 2L2436<2L2436> (recessive) PMID:17603108
- l(2)46Ck: l(2)46Ck<26-19> (recessive) PMID:7729689
- l(3)C10: l(3)C10<C10> (recessive) PMID:16749923
- l(1)G0478 (lethal (1) G0478): l(1)G0478<G0478> (recessive)
- SF2: SF2<GS22325> PMID:31292260
- l(1)296-22: l(1)296-22<1> (recessive) PMID:17246887
- l(1)11Ah: l(1)11Ah<6> (recessive)
- RpL22: RpL22<PL70> (recessive) PMID:11744370; RpL22<PL62> (recessive) PMID:11744370
- l(3)SH054: l(3)SH054<SH054> (recessive)
- l(2)SH2149: l(2)SH2149<SH2149> (recessive)
- l(1)L48.3: l(1)L48.3<L48.3> (recessive) PMID:1379333
- l(2)SH1384: l(2)SH1384<SH1384> (recessive)
- schlank: schlank<G0061> PMID:19834458; schlank<G0489> (recessive); schlank<G0061> (recessive); 1 more
- l(2)SH0943: l(2)SH0943<SH0943> (recessive)
- proj: proj<unspecified> (recessive) PMID:16415365
- l(1)5ABa: l(1)5ABa<1> (recessive) PMID:3036370
- dpp: dpp<hr27> PMID:8330541; dpp<s14> (recessive) PMID:3917963; dpp<hr4> (embryonic stage, recessive) PMID:9053331; 71 more
- l(3)S011406: l(3)S011406<S011406> (recessive) PMID:9409831
- dal (daughterless-like): dal<1> (maternal effect, recessive) PMID:8269851
